GO0016042 lipid catabolic process
Mus musculus, miEAA, miRWalk GO mature

microRNAs (27):
- mmu-let-7b-5p
- mmu-miR-122-5p
- mmu-miR-124-3p
- mmu-miR-136-5p
- mmu-miR-140-5p
- mmu-miR-144-3p
- mmu-miR-145a-5p
- mmu-miR-149-5p
- mmu-miR-15a-5p
- mmu-miR-17-5p
- mmu-miR-181a-5p
- mmu-miR-219a-5p
- mmu-miR-223-3p
- mmu-miR-24-3p
- mmu-miR-26a-5p
- mmu-miR-301b-3p
- mmu-miR-30e-5p
- mmu-miR-32-5p
- mmu-miR-324-3p
- mmu-miR-340-5p
- mmu-miR-34b-5p
- mmu-miR-425-5p
- mmu-miR-467b-5p
- mmu-miR-541-5p
- mmu-miR-758-3p
- mmu-miR-7b-5p
- mmu-miR-9-5p
